GO term: polynucleotide 3'-phosphatase activity
Species: Drosophila melanogaster
Database: Gene Ontology annotations
Description: Catalysis of the reaction: a 3'end (2'-deoxyribonucleotide 3'-phosphate)-DNA + H2O = a 3'-end 2'-deoxyribonucleotide-DNA + phosphate.
Identifier: GO:0046403
Parent terms: is a phosphatase activity
Aspect: molecular function
Evidence codes: IBA biological aspect of ancestor; IEA electronic annotation

Genes annotated directly (1):
- PNKP (Polynucleotide kinase 3'-phosphatase): enables, IEA; IBA
